# cellular response to fibroblast growth factor stimulus

Organism: Bos taurus
Source: Gene Ontology annotations
Aspect: biological process
Evidence codes: IBA biological aspect of ancestor; IEA electronic annotation; ISS sequence or structural similarity

Any process that results in a change in state or activity of a cell (in terms of movement, secretion, enzyme production, gene expression, etc.) as a result of an fibroblast growth factor stimulus.

Genes annotated directly (4):
- DSTYK (dual serine/threonine and tyrosine protein kinase): involved in, ISS; IBA; IEA
- HYAL2 (hyaluronidase 2): involved in, ISS
- ITGB1BP1 (integrin subunit beta 1 binding protein 1): involved in, ISS
- ZFP36 (ZFP36 ring finger protein): involved in, IEA; ISS

Genes annotated directly: involved in, IEA (8):
CCL2 CCL5 CD44 CXCL8 HYAL1 IQGAP1 NDNF ZFP36L2

Further genes annotated to more specific terms (34):
- CEP57 (centrosomal protein 57)
- CHRD (chordin)
- CHURC1 (churchill domain containing 1)
- FGF1 (fibroblast growth factor 1)
- FGF10 (fibroblast growth factor 10)
- FGF16 (fibroblast growth factor 16)
- FGF17 (fibroblast growth factor 17)
- FGF18 (fibroblast growth factor 18)
- FGF19 (fibroblast growth factor 19)
- FGF2 (fibroblast growth factor 2)
- FGF20 (fibroblast growth factor 20)
- FGF22 (fibroblast growth factor 22)
- FGF23 (fibroblast growth factor 23)
- FGF3 (fibroblast growth factor 3)
- FGF4 (fibroblast growth factor 4)
- FGF5 (fibroblast growth factor 5)
- FGF6 (fibroblast growth factor 6)
- FGF7 (fibroblast growth factor 7)
- FGF8 (fibroblast growth factor 8)
- FGFR1 (fibroblast growth factor receptor 1)
- FGFR2 (fibroblast growth factor receptor 2)
- FGFR3 (fibroblast growth factor receptor 3)
- FGFR4 (fibroblast growth factor receptor 4)
- FGFRL1 (fibroblast growth factor receptor like 1)
- FLRT1 (fibronectin leucine rich transmembrane protein 1)
- FLRT2 (fibronectin leucine rich transmembrane protein 2)
- FLRT3 (fibronectin leucine rich transmembrane protein 3)
- FRS2 (fibroblast growth factor receptor substrate 2)
- HMCN1 (hemicentin 1)
- KL (klotho)
- NOG (noggin)
- SHCBP1 (SHC binding and spindle associated 1)
- TBX2 (T-box transcription factor 2)
- TRIM71 (tripartite motif containing 71)

Identifier: GO:0044344
Synonyms: cellular response to FGF stimulus
Parent terms: is a cellular response to growth factor stimulus; is a response to fibroblast growth factor
Child terms with annotated genes: fibroblast growth factor receptor signaling pathway (35)
